Gene list: SMARCC1
Species: Homo sapiens
Database: Harmonizome dataset NURSA Protein-Protein Interactions
Description: SWI/SNF related, matrix associated, actin dependent regulator of chromatin, subfamily c, member 1. The protein encoded by this gene is a member of the SWI/SNF family of proteins, whose members display helicase and ATPase activities and which are thought to regulate transcription of certain genes by altering the chromatin structure around those genes. The encoded protein is part of the large ATP-dependent chromatin remodeling complex SNF/SWI and contains a predicted leucine zipper motif typical of many transcription factors. [provided by RefSeq, Jul 2008] (NCBI Entrez Gene Database, 6599)
Link: http://www.ncbi.nlm.nih.gov/gene/6599
Set type: interacting protein
Association: protein-protein associations by co-occurrence of proteins in complexes recovered using IP-MS
Measurement: protein complex by immuno-precipitation followed by mass spectrometry

Genes (9):
- SMARCD1 (SWI/SNF related BAF chromatin remodeling complex subunit D1)
- SMARCD2 (SWI/SNF related BAF chromatin remodeling complex subunit D2)
- BCL7C (BAF chromatin remodeling complex subunit BCL7C)
- DPF2 (double PHD fingers 2)
- SMARCA2 (SWI/SNF related BAF chromatin remodeling complex subunit ATPase 2)
- ARID1B (AT-rich interaction domain 1B)
- ARID1A (AT-rich interaction domain 1A)
- SMARCE1 (SWI/SNF related BAF chromatin remodeling complex subunit E1)
- PHF10 (PHD finger protein 10)
